# PMC11001198__F6

Organism: Homo sapiens
Source: Harmonizome dataset PFOCR Pathway Figure Associations 2024
Set type: pathway
Association: protein-pathway associations extracted from figures in published literature
Measurement: association by literature curation

Age-related changes after intracerebral hemorrhage: a comparative proteomics analysis of perihematomal tissue (Pathway Figure Optical Character Recognition, )

Genes (22):
- CD163 (CD163 molecule)
- CIAO2B (cytosolic iron-sulfur assembly component 2B)
- CP (ceruloplasmin)
- CREB3L3 (cAMP responsive element binding protein 3 like 3)
- EGF (epidermal growth factor)
- EPO (erythropoietin)
- ERFE (erythroferrone)
- FES (FES proto-oncogene, tyrosine kinase)
- HAMP (hepcidin antimicrobial peptide)
- HFE (homeostatic iron regulator)
- HMOX1 (heme oxygenase 1)
- HP (haptoglobin)
- HPX (hemopexin)
- IL6 (interleukin 6)
- MCOLN1 (mucolipin TRP cation channel 1)
- MMS19 (MMS19 cytosolic iron-sulfur assembly component)
- SLC40A1 (solute carrier family 40 member 1)
- SLC48A1 (solute carrier family 48 member 1)
- SMAD4 (SMAD family member 4)
- STAT3 (signal transducer and activator of transcription 3)
- TF (transferrin)
- TFRC (transferrin receptor)

Study: PMC11001198
Link: https://pfocr.wikipathways.org/figures/PMC11001198__F6.html
